Organism: Homo sapiens
Source: DIANA-TarBase v9 (part 1 of 4)

Targets supported by Biotin-Microarrays, Chimeric fragments, HITS-CLIP, Luciferase Reporter Assay, PAR-CLIP, RNA-Seq, qCLASH, qPCR (1):
TGFBR2

Targets supported by Biotin-Microarrays, HITS-CLIP, Luciferase Reporter Assay, PAR-CLIP (2):
PTEN, STAT3

Targets supported by Biotin-Microarrays, HITS-CLIP, Luciferase Reporter Assay, PAR-CLIP, RNA-Seq, qCLASH (1):
BMPR2

Targets supported by Biotin-Microarrays, HITS-CLIP, Luciferase Reporter Assay, PAR-CLIP, Western Blot, qPCR (2):
- CDKN1A (cyclin dependent kinase inhibitor 1A)
- TP53INP1 (tumor protein p53 inducible nuclear protein 1)

Targets supported by Biotin-Microarrays, HITS-CLIP, Northern Blot, PAR-CLIP, Western Blot, qPCR (1):
- NCOA3 (nuclear receptor coactivator 3)

Targets supported by Biotin-Microarrays, HITS-CLIP, PAR-CLIP (1):
- VHL (von Hippel-Lindau tumor suppressor)

Targets supported by Biotin-Microarrays, HITS-CLIP, PAR-CLIP, RNA-Seq (1):
- HIF1A (hypoxia inducible factor 1 subunit alpha)

Targets supported by Biotin-Seq, HITS-CLIP, Luciferase Reporter Assay (1):
- PPP2R2B (protein phosphatase 2 regulatory subunit Bbeta)

Targets supported by Biotin-Seq, Luciferase Reporter Assay, PAR-CLIP, qPCR (1):
- PRKAG1 (protein kinase AMP-activated non-catalytic subunit gamma 1)

Targets supported by CLASH (2):
- ARL9 (ARF like GTPase 9)
- TEFM (transcription elongation factor, mitochondrial)

Targets supported by CLASH, Chimeric fragments (1):
RPS11

Targets supported by CLASH, Chimeric fragments, HITS-CLIP, Luciferase Reporter Assay, PAR-CLIP (1):
APP

Targets supported by CLASH, Chimeric fragments, HITS-CLIP, Luciferase Reporter Assay, PAR-CLIP, qCLASH (1):
WEE1

Targets supported by CLASH, Chimeric fragments, HITS-CLIP, PAR-CLIP (1):
NAP1L1

Targets supported by CLASH, Chimeric fragments, HITS-CLIP, PAR-CLIP, qCLASH (4):
- COPS3 (COP9 signalosome subunit 3)
- TUBB4B (tubulin beta 4B class IVb)
- NUFIP2 (nuclear FMR1 interacting protein 2)
- TNFRSF10B (TNF receptor superfamily member 10b)

Targets supported by CLASH, Chimeric fragments, HITS-CLIP, qCLASH (1):
- CNEP1R1 (CTD nuclear envelope phosphatase 1 regulatory subunit 1)

Targets supported by CLASH, Chimeric fragments, qCLASH (1):
MT-ATP6

Targets supported by CLASH, HITS-CLIP (3):
PBXIP1, MED12, GAMT

Targets supported by CLASH, HITS-CLIP, Microarrays, PAR-CLIP (1):
- BTN3A1 (butyrophilin subfamily 3 member A1)

Targets supported by CLASH, HITS-CLIP, PAR-CLIP (10):
- CPSF1 (cleavage and polyadenylation specific factor 1)
- EEF1A1 (eukaryotic translation elongation factor 1 alpha 1)
- FANCA (FA complementation group A)
- PDPK1 (3-phosphoinositide dependent protein kinase 1)
- POGK (pogo transposable element derived with KRAB domain)
- PSD3 (pleckstrin and Sec7 domain containing 3)
- RTCA (RNA 3'-terminal phosphate cyclase)
- RTN3 (reticulon 3)
- SLC16A2 (solute carrier family 16 member 2)
- WAC (WW domain containing adaptor with coiled-coil)

Targets supported by CLASH, HITS-CLIP, PAR-CLIP, RNA-Seq, qCLASH (3):
- DCBLD2 (discoidin, CUB and LCCL domain containing 2)
- ERLIN1 (ER lipid raft associated 1)
- USP12 (ubiquitin specific peptidase 12)

Targets supported by CLASH, HITS-CLIP, PAR-CLIP, qCLASH (6):
- ATL3 (atlastin GTPase 3)
- GNAS (GNAS complex locus)
- MTF1 (metal regulatory transcription factor 1)
- TRIM8 (tripartite motif containing 8)
- PRPF8 (pre-mRNA processing factor 8)
- PDLIM5 (PDZ and LIM domain 5)

Targets supported by CLASH, PAR-CLIP (1):
- FXR2 (FMR1 autosomal homolog 2)

Targets supported by CLASH, qCLASH (1):
- MUC21 (mucin 21, cell surface associated)

Targets supported by Chimeric fragments (14):
- ZNF8 (zinc finger protein 8)
- HINT2 (histidine triad nucleotide binding protein 2)
- DCPH1 (damage control phosphatase 1)
- H2BC12 (H2B clustered histone 12)
- CD81 (CD81 molecule)
- AIP (AHR interacting HSP90 co-chaperone)
- UBB (ubiquitin B)
- ZNF853 (zinc finger protein 853)
- MCM9 (minichromosome maintenance 9 homologous recombination repair factor)
- CHAC1 (ChaC glutathione specific gamma-glutamylcyclotransferase 1)
- MYG1 (MYG1 exonuclease)
- IFIT5 (interferon induced protein with tetratricopeptide repeats 5)
- SLC9B2 (solute carrier family 9 member B2)
- SLC19A1 (solute carrier family 19 member 1)

Targets supported by Chimeric fragments, HITS-CLIP (22):
- ARHGAP11A (Rho GTPase activating protein 11A)
- CBL (Cbl proto-oncogene)
- DHX34 (DExH-box helicase 34)
- DMKN (dermokine)
- FOXF2 (forkhead box F2)
- GABARAPL1 (GABA type A receptor associated protein like 1)
- HES1 (hes family bHLH transcription factor 1)
- LMLN (leishmanolysin like peptidase)
- MCUB (mitochondrial calcium uniporter dominant negative subunit beta)
- MTMR10 (myotubularin related protein 10)
- NIPA1 (NIPA magnesium transporter 1)
- NMT1 (N-myristoyltransferase 1)
- NR3C1 (nuclear receptor subfamily 3 group C member 1)
- PCYOX1 (prenylcysteine oxidase 1)
- RABL3 (RAB, member of RAS oncogene family like 3)
- SIX4 (SIX homeobox 4)
- TSC22D3 (TSC22 domain family member 3)
- USP38 (ubiquitin specific peptidase 38)
- WDR75 (WD repeat domain 75)
- YWHAH (tyrosine 3-monooxygenase/tryptophan 5-monooxygenase activation protein eta)
- ZFAND5 (zinc finger AN1-type containing 5)
- ZNF10 (zinc finger protein 10)

Targets supported by Chimeric fragments, HITS-CLIP, Luciferase Reporter Assay, PAR-CLIP (3):
- E2F1 (E2F transcription factor 1)
- E2F3 (E2F transcription factor 3)
- RAB12 (RAB12, member RAS oncogene family)

Targets supported by Chimeric fragments, HITS-CLIP, Luciferase Reporter Assay, PAR-CLIP, RNA-Seq, qCLASH (1):
CCND1

Targets supported by Chimeric fragments, HITS-CLIP, Luciferase Reporter Assay, PAR-CLIP, qCLASH (2):
- NABP1 (nucleic acid binding protein 1)
- NPAT (nuclear protein, coactivator of histone transcription)

Targets supported by Chimeric fragments, HITS-CLIP, PAR-CLIP (171):
ACP1, ACTR2, ADCY3, ADIPOR1, AKAP11, ANLN, AP2B1, ARHGEF18, ASNS, ATXN1L, BLOC1S6, BTF3L4, BTG3, C5orf22, CALCOCO2, CASK, CBX5, CBX6, CCNT1, CCNT2, CCT2, CDCA4, CELSR2, CENPQ, CEP120,
CEP43, CEP55, CERS2, CHD4, CHIC1, CIC, CMTM6, CMTR1, CMTR2, CNOT1, CNST, CPSF7, CREBRF, CSNK1G1, DCAF8, DCTN4, DENND4A, DENND5B, DMAC2, DNAJC28, DSP, E2F2, EED, EFNB2, ENPP5,
ENTPD7, EXOSC10, FAM117B, FAM217B, FBXL5, FEM1B, FIGNL1, FOXJ3, FYCO1, G3BP1, GAS1, GMDS, GOLGB1, GPR63, GRPEL2, HEXB, HNRNPC, IP6K1, KCNG3, KLHDC3, KLHL15, KPNA4, KRT10, KTI12, LASP1,
LDLR, LIPT1, MAP3K8, MARCHF6, MARCHF7, MFSD8, MIER3, MORF4L2, MRPL51, MTHFD2, MTMR4, MVK, NBR1, NECAP1, NFATC2IP, NKIRAS1, NUBP1, NUP62, PDE3B, PDIK1L, PHIP, PI4KB, PIGS, PIK3R1, PLAG1,
PMEPA1, POLDIP2, PPP1CC, PPP1R15B, PPP4R3B, PRR14L, PRRG1, PSMB1, PSMG2, PTPN4, R3HDM4, RAB5C, RAD54L2, RBBP6, RCCD1, RECK, REV3L, RNF10, RNF138, RO60, RPL37A, RRAGD, RRN3, RUBCN, RUFY2,
RYBP, SAMTOR, SECISBP2L, SERP1, SFMBT1, SH3PXD2A, SHCBP1, SLK, SMC4, SMIM13, SNX16, SOCS5, SRPK1, ST6GALNAC6, STC2, SUSD6, SYBU, SYNCRIP, SYPL1, TAB2, TANC1, TBC1D20, TBC1D2B, TBCEL, TFAM,
TM2D2, TMEM200C, TRIM32, TSPYL1, TVP23B, TYW5, USP31, USP37, VAMP2, VPS25, XIAP, XRCC2, ZBTB37, ZBTB44, ZBTB8A, ZFP36L2, ZFYVE9, ZNF264, ZNF362, ZNF503, ZNF711

Targets supported by Chimeric fragments, HITS-CLIP, PAR-CLIP, RNA-Seq (9):
- ABHD5 (abhydrolase domain containing 5, lysophosphatidic acid acyltransferase)
- DNAJB9 (DnaJ heat shock protein family (Hsp40) member B9)
- ELK3 (ETS transcription factor ELK3)
- KIAA1191 (KIAA1191)
- RHOC (ras homolog family member C)
- SOX4 (SRY-box transcription factor 4)
- TBC1D9 (TBC1 domain family member 9)
- ZDHHC20 (zDHHC palmitoyltransferase 20)
- ZNF367 (zinc finger protein 367)

Targets supported by Chimeric fragments, HITS-CLIP, PAR-CLIP, RNA-Seq, qCLASH (9):
- ANKRD52 (ankyrin repeat domain 52)
- ASAP2 (ArfGAP with SH3 domain, ankyrin repeat and PH domain 2)
- FZD6 (frizzled class receptor 6)
- MAPK1 (mitogen-activated protein kinase 1)
- MIDN (midnolin)
- PKD2 (polycystin 2, transient receptor potential cation channel)
- TNFRSF21 (TNF receptor superfamily member 21)
- UBE3C (ubiquitin protein ligase E3C)
- ZBTB41 (zinc finger and BTB domain containing 41)

Targets supported by Chimeric fragments, HITS-CLIP, PAR-CLIP, qCLASH (60):
- AGFG1 (ArfGAP with FG repeats 1)
- AGO2 (argonaute RISC catalytic component 2)
- ARID4B (AT-rich interaction domain 4B)
- B2M (beta-2-microglobulin)
- BUD23 (BUD23 rRNA methyltransferase and ribosome maturation factor)
- CCDC71L (coiled-coil domain containing 71 like)
- CCSAP (centriole, cilia and spindle associated protein)
- CD164 (CD164 molecule)
- CEP97 (centrosomal protein 97)
- CSNK1A1 (casein kinase 1 alpha 1)
- DCAF10 (DDB1 and CUL4 associated factor 10)
- EFNA3 (ephrin A3)
- EGR1 (early growth response 1)
- EIF4G2 (eukaryotic translation initiation factor 4 gamma 2)
- FAM199X (family with sequence similarity 199, X-linked)
- GINS4 (GINS complex subunit 4)
- GNA12 (G protein subunit alpha 12)
- GOLT1B (golgi transport 1B)
- HAUS8 (HAUS augmin like complex subunit 8)
- HCCS (holocytochrome c synthase)
- ICMT (isoprenylcysteine carboxyl methyltransferase)
- IREB2 (iron responsive element binding protein 2)
- KCMF1 (potassium channel modulatory factor 1)
- KMT2C (lysine methyltransferase 2C)
- LEPROT (leptin receptor overlapping transcript)
- MGRN1 (mahogunin ring finger 1)
- MINK1 (misshapen like kinase 1)
- MKNK2 (MAPK interacting serine/threonine kinase 2)
- MT-CO2 (mitochondrially encoded cytochrome c oxidase II)
- NARS1 (asparaginyl-tRNA synthetase 1)
- NCKAP1 (NCK associated protein 1)
- NIBAN1 (niban apoptosis regulator 1)
- PABPC4 (poly(A) binding protein cytoplasmic 4)
- PANK3 (pantothenate kinase 3)
- RABGGTB (Rab geranylgeranyltransferase subunit beta)
- RBBP7 (RB binding protein 7, chromatin remodeling factor)
- RIC1 (RIC1 partner of RAB6A GEF complex)
- RMDN3 (regulator of microtubule dynamics 3)
- RPS24 (ribosomal protein S24)
- SAMD12 (sterile alpha motif domain containing 12)
- SCAMP2 (secretory carrier membrane protein 2)
- SCD (stearoyl-CoA desaturase)
- SDE2 (spliceosome associated SDE2)
- SEMA7A (semaphorin 7A (JohnMiltonHagen blood group))
- SPATA7 (spermatogenesis associated 7)
- SSH2 (slingshot protein phosphatase 2)
- STXBP5 (syntaxin binding protein 5)
- STYX (serine/threonine/tyrosine interacting protein)
- TMED10 (transmembrane p24 trafficking protein 10)
- TMEM127 (transmembrane protein 127)
- TMEM167A (transmembrane protein 167A)
- TNKS2 (tankyrase 2)
- TPRG1L (tumor protein p63 regulated 1 like)
- TXNIP (thioredoxin interacting protein)
- U2SURP (U2 snRNP associated SURP domain containing)
- UBR1 (ubiquitin protein ligase E3 component n-recognin 1)
- UGCG (UDP-glucose ceramide glucosyltransferase)
- VTA1 (vesicle trafficking 1)
- ZFYVE21 (zinc finger FYVE-type containing 21)
- ZFYVE26 (zinc finger FYVE-type containing 26)

Targets supported by Chimeric fragments, HITS-CLIP, Western Blot, qPCR (1):
TCF3

Targets supported by Chimeric fragments, HITS-CLIP, qCLASH (6):
HIF1AN, MID1IP1, NOB1, SLC40A1, SP4, ZCCHC4

Targets supported by Chimeric fragments, PAR-CLIP (18):
- FBXL3 (F-box and leucine rich repeat protein 3)
- ASF1B (anti-silencing function 1B histone chaperone)
- PIP5K1C (phosphatidylinositol-4-phosphate 5-kinase type 1 gamma)
- MBD3 (methyl-CpG binding domain protein 3)
- KPNA2 (karyopherin subunit alpha 2)
- RASSF9 (Ras association domain family member 9)
- C3orf38 (chromosome 3 open reading frame 38)
- TNIP2 (TNFAIP3 interacting protein 2)
- BLCAP (BLCAP apoptosis inducing factor)
- SQLE (squalene epoxidase)
- HNRNPU (heterogeneous nuclear ribonucleoprotein U)
- UBXN2A (UBX domain protein 2A)
- MAD2L1 (mitotic arrest deficient 2 like 1)
- FOXC1 (forkhead box C1)
- SNRK (SNF related kinase)
- JCAD (junctional cadherin 5 associated)
- PLK1 (polo like kinase 1)
- TNRC6A (trinucleotide repeat containing adaptor 6A)

Targets supported by Chimeric fragments, PAR-CLIP, RNA-Seq (1):
CMPK1

Targets supported by HITS-CLIP (4368):
UAP1 FARSB CARS1 VCF2 MMGT1 IQCJ-SCHIP1 XNDC1N ATOX1 PCDHA11 BMERB1 POLR2C ARHGAP32 CNP SPICE1 IFT140 PAK1 MCPH1 ACOT2 DUSP7 RPS5 CLCN4 PAOX CES4A IK LRFN4
HAT1 TLL1 ENSG00000268361 OLIG1 PWWP3B PAK3 PRPF40A EPOP CFAP69 WDR11 DACT1 GOPC HIBADH PPFIBP1 NUDCD3 DARS2 ENSG00000263020 RNF2 ATP5F1B SYK CTTN AP5M1 TACC3 SHOX2 AEBP1
LAMA2 CGGBP1 NLRP1 CGNL1 ZNF740 TMEM154 METTL8 MSANTD7 OPALIN LURAP1L RWDD2B MPDZ LRRC28 ABCC9 PLIN3 CDIPT RPAP3 LONRF2 WRN CALB2 ATP8B2 ITPRIPL2 CLCN6 SENP3-EIF4A1 ELF3
SEPTIN10 TMX2-CTNND1 TP53BP2 INPP4B P2RX4 SLC66A1 ST6GAL1 ERCC8 LPAR1 CHST11 CCNE1 EHMT2 SLC35A3 MPI TMEM176B ZSCAN29 CDC37L1 CXCR4 AKR1C4 RABGAP1L PIR SLC66A2 TOR1AIP1 STK26 MRPS17
PGAP6 EARS2 ATXN2L ARPC5 LRIG2 SKIC8 TBC1D31 MAEA NFASC PLD5 POGLUT2 PPP1R2B ENSG00000271741 KAZN CYP20A1 KLHL1 SCP2 FBXL12 ISL1 TIMM23 PPP1R11 TRMT10B KLHL32 PET100 CRISPLD1
POC1A CDK11B IMPDH1 MALT1 KLHDC2 SSB NKX3-2 ZMYND19 CLK3 KAT14 ACTL6B YBX3 ENSG00000263809 COMMD2 B3GAT1 NRXN1 HPSE MRPS14 H2AC7 YTHDC2 FUT9 RIOK3 ARPC1A KIFBP TDRKH
PRRC2B IFNGR1 CDH4 ZSWIM1 DYNC2I1 STX16-NPEPL1 SMG6 HACD2 CITED4 HMCN1 MAP4K4 HEATR6 NHEJ1 SCARF2 LOXL4 PRXL2A SPSB1 HINFP MARK3 FHL5 ZFP1 DTX3L SHQ1 PREX1 AGAP3
CAPN7 MTREX MGAT4B TCEAL7 APEH RAB3B LMX1B KCNQ3 MATR3 SRM MORC3 HDGFL2 DCAF15 GBP4 LRRC4B LPAR4 MTX2 SEC31A CTXN3 CDC7 PCDHB6 TMEM259 AKAP7 MYO7A NECAP2
LPIN1 TRMT10A GLT1D1 TNR NOS2 RAB6B RPL17 ELP2 XYLT2 PAPSS2 EIF2S3B CST3 ZDHHC21 HERC2 PTCD3 KCNMB4 ZNF596 KCNN4 TCP11L1 GBE1 ATP9B METTL2A CDH12 ABCB10 GALNT11
ENSG00000249141 GRM2 RIOX2 PRX PARVA SEPTIN9 ARHGEF37 NETO1 TUG1 OPCML ADISSP TSPAN14 STX3 ENSG00000284626 ENSG00000291314 GREB1L KIF21A HACL2 TMEM178A IL1A C8orf82 RAB36 ENSG00000255508 SLC41A3 TBC1D9B
PCDHGB3 CDKL2 ATP12A CNNM3 SFXN3 CYBA TEKT1 STK38L LINGO3 MINDY3 AMIGO1 PTGER3 KCNK6 BDP1 RPS6KA1 TRAPPC5 GALR1 OSMR ADARB2 ARHGEF40 FAM32A HSPE1 SPSB3 HERPUD2 GABBR2
KNDC1 USP7 MAPK8IP3 FBXO25 SLU7 RORB SPHKAP TMEM128 MTHFS XYLT1 CHGB RAB6A CFAP418 FHL1 TMEM164 ENSG00000256349 POLR3E CASKIN1 HOXA1 ZFAT GABARAP AFF2 SRFBP1 TMEM256-PLSCR3 LMF1
VPS29 STARD3 CNTNAP4 VAT1L PGAP4 NSUN7 SENP8 THEMIS2 ENSG00000267748 MTOR GPR39 SCN3A BKGD CDC42BPB RNF208 MAMLD1 D2HGDH SCFD2 ZNF566 METTL18 SUMO2 ERLEC1 MAPK14 DHRS13 ZC3H8
AKR1A1 FAM124A FAM149B1 ACE DDRGK1 LGALS3BP ELAPOR2 CEP126 MAGI1 WFS1 LSM7 ZNF581 ENSG00000288684 WDSUB1 PTCHD4 NHSL2 GALNS PCDHA2 DUS2 RIMKLA PCP4L1 ST8SIA5 AIFM1 PRKCE GALNT10
C1GALT1C1 TEDC1 PRMT6 ZC3H15 MAPKAPK3 FAH GRIA2 RPUSD2 PPFIA4 PDGFC RFX1 LHX2 SNTA1 WDPCP DENND1A THADA SPIRE1 ADCY5 THOP1 LYSET PLPPR1 SOX2 SLC22A5 IFT22 AMOTL2
MAN2A1 CYP26B1 NDRG4 PLAT TMEM116 TGS1 MEX3B EFNA5 WWC1 KDM5D TLN2 KHSRP GUCY1A2 ZNF710 SYT5 CNKSR1 ENSG00000213204 ENSG00000273154 NTM TMEM243 KIN YPEL3 BIVM ATXN10 NAAA
NID1 HELLS USP48 ARHGAP21 POLM AP1AR PCDHA6 GABRQ NEK4 CMKLR2 ATP5MC3 KBTBD12 MRPS23 PPT2 NINJ2 SMG8 TWF2 FABP7 RSPO3 ARHGEF26 CYTH2 NUDT4B AS3MT FOXG1 POLR3C
EXOSC3 WIPI2 RUFY1 TAFA1 HEPH MRAP2 PRR5-ARHGAP8 ANXA9 PLEKHG1 ZNF620 TBX2 PLG NEIL1 TCEA1 SNX6 RPS3 SYNE3 ESD HECW1 EPC1 ZNF385D DNAJC2 SUMO1 GPER1 TMEM35A
BTK SH3GLB2 PDLIM1 BPHL SRD5A1 FKBP5 ENSG00000289694 ZNF212 GCSH NOL10 HCN3 FIS1 R3HDM1 RSAD1 CFAP206 IDS HAMP TVP23C-CDRT4 ADPGK ERBB4 PRKX JAK2 PARN AAGAB NT5DC2
REG3A ZIC4 ZC3H6 RCC1L CACNA1B RNF223 GGT1 PNLIPRP1 RNGTT WDR24 PRICKLE3 CCDC85C NRARP ADCY2 ATRNL1 AKTIP ARHGEF28 RSPO2 ENSG00000259171 MMP2 SYNGR2 MYO1B RBM27-POU4F3 ZNF438 PROM2
YJU2 KCNA3 ULK4 TCN2 PGM2 NAT16 USP49 PLXDC2 LOC128092252 GLCCI1 STRADA PRR36 AMOT APOE SHH HK2 BAG3 MVP CREM EDEM2 SLC35E2B METTL23 SRGAP3 STS EPHB1
ESRP2 NXPH1 H2AJ PRRT2 ZNF708 GPN3 CPNE6 IFIH1 AMPH RRP8 UNC80 GARRE1 GSK3A PSMC1 FHL2 ZNF25 MINAR1 MAGED1 MON2 HCN1 RGPD3 PLEKHG4 LSR DSG1 TRMT112
PELI2 APC2 ZCRB1 CHIC2 CNPY2 ELOVL4 PPM1H CTH MSL3 ATOSB CDON PIWIL4 ZBTB48 BZW2 SH2B1 KIFC1 TAFA2 RAB6C NBPF19 RIGI HES6 ATP1A2 SNPH NFIL3 ENSG00000255835
SIRT3 ZDHHC18 SCRT2 CEP63 SLC30A5 ZC3H12B ALDH1L1 ACAA2 WDR46 TSTD2 MYOM2 ZNF574 GALC ADGRL3 SLC38A11 SYNPO2 ZNF615 PXDN NUAK1 SNTG1 INSIG1 B3GALNT1 SLC7A6 UCKL1 PLCE1
C3orf70 CSRP1 SETBP1 ZRSR2 GPS2 ECE2 CD200 IAH1 C4A PCDHA1 CERT1 EIF5A2 SEMA3F TIMM10 PTGES3L-AARSD1 TMEM63A IGSF9B PLEKHA5 CAPNS1 ARHGAP19 DENND5A PDHX TCAF1 RFC4 ENSG00000260272
ENSG00000285897 INPPL1 EIF4A3 ENSG00000249773 ENSG00000283761 AMZ2 SLC17A5 NBPF26 SUSD1 KLHL6 ADCYAP1R1 MCTS1 GART CCDC117 KIAA1755 HGSNAT COQ5 ENSG00000289700 PTCD2 RXRB PRSS22 MDGA2 PCDHA7 LPCAT1 STX7
SEC63 ZNF70 GLG1 GRK5 DLC1 SLC32A1 FAM135B COLGALT2 KCTD6 ADAMTS4 RTL6 TNS3 TMEM107 ARNT2 ENSG00000285816 STAMBPL1 ARL2-SNX15 RCOR3 HDAC9 OSER1 GAD2 GAR1 DIS3L2 FES ARID1B
GMPPA TOB1 ACTN2 UFSP1 NICN1 RGL2 TXNRD3 CENPC ENSG00000285708 ASB18 ID3 POM121C ZNF804A KIAA0040 LYPD3 CKMT1A ABCC4 SORCS1 ZSWIM4 ENSG00000285901 CRAMP1 TRIM54 TRAFD1 TTC21A WDR7
PTPRB ENSG00000289653 LY6K CDSN SEC24D CELF5 PGAM4 LOC112694756 NOD1 LIN54 IFT54 FXR1 NAA35 GMNN MAG ZHX3 LOC128031832 GPD1L FRMPD1 CYB5R2 TSHZ2 POLR3GL CDKN2D CACNB4 ALDOC
NOM1 COX18 KBTBD7 STYK1 GPR139 BRD3OS ATP2B2 BOK FANCI ADAM12 SRSF5 LAMB2 SH3BP1 TTLL5 BHLHE41 CXXC4 TENM4 ENSG00000289503 SLC9A9 ENSG00000124593 SMYD4 NCKAP5 OXCT1 PSMC3 MYO9B
PEX19 ZNF414 TMEM150A HNRNPH2 HEY2 CHFR EEF1AKMT4 RHBDL3 GPC4 EXOC4 LYRM1 ZNF749 DENND2A PPP1R3C FBXL13 TRAF5 NLRP3 COX11 DOCK4 TRIM27 SSTR1 ZMYM1 CUL5 RGPD1 UIMC1
KLHL25 UQCC2 ZNF441 PSMD2 THBD FAM131A ZNF358 PDHA1 COL13A1 MAP3K7CL EML5 ASTN1 DGCR2 SCN1A ENSG00000284952 MTFMT ANO3 DGKD ADCY1 OSBPL2 KIF13B SAAL1 DNAAF2 CCDC177 MTMR7
RYR3 SIN3B GTF2H5 GRB7 PDGFD PYCR3 HAUS6 PIGQ ASNSD1 PPME1 MPHOSPH9 TM4SF18 SP2 EPB41 SERPINH1 SERF2 MED20 NEFL RAB4B-EGLN2 TIGD5 CUL2 MOCOS PIP4K2B COX20 MCF2
PLOD1 PCDHGB4 FGFR2 RBX1 DCX ARFGEF3 ZMAT5 GABRB1 MAPKAPK2 BMP6 STAT6 RTL8C PSMC6 BMP7 DKK3 GAS7 POU5F2 SH3GL3 ZNF784 PCDH19 HDGFL3 SSBP2 NELFA TMEM225B SCHIP1
KAT2A LHFPL3 CUEDC1 POU3F3 PLEKHB1 ADAM22 IFT56 PSMA5 CAP2 TAS2R13 PBLD TRNAU1AP SLC39A13 MICAL2 NDUFB4 TM2D3 PLCL1 UNC45B KIAA1958 TTI1 CNKSR3 AXIN2 ACTRT3 RABAC1 GEMIN7
RIMS1 KATNBL1 KMO NUDT15 SLC12A4 BAALC ATN1 LOC122539214 AVIL OTUD7A BANF1 KCNA4 GBA2 PPP1R3F STX2 SMIM3 MRPL1 FAM76B GRAMD2B FHIP1A B4GALT6 RBM20 ST20-MTHFS RPAP2 NRXN3
RPS10-NUDT3 PELI1 TCEAL8 WNT9A UNC79 PPM1E RAVER2 CDH6 QPCT ANKRD36C ZNF668 ENSG00000269242 DVL1 ZNHIT6 ENSG00000257411 FUT4 WNT2B PDE2A UST INPP5J MBTPS2 CYP4V2 SP9 FH PLEKHH1
PLA2R1 PLXNB2 COASY ATP5MG MED29 MPC1 TUBG2 RCBTB1 GABRB2 CD68 ABAT NME9 FOCAD CENPK ING1 TAF3 CEP290 SLC35A4 THRB PGP GALNT9 DDO ANKRD63 DHX57 MARCHF3
PLEKHA7 GBA1 DACH2 TTYH2 P4HA1 ALPL MUC16 MIER1 FGFRL1 RHBDD1 PAQR3 CHM GGCT IRX5 PRKAR1B LAMTOR3 AQP4 FAM228A FCRLB KBTBD4 FAM177A1 KRABD2 OGT ELFN1 DYM
THSD4 HOXC8 LHPP SEC23B ARHGEF39 JAKMIP3 SYF2 PCDHA12 PCDHGA1 ENSG00000289027 HSPA1L SLC45A1 DPH1 ALDH5A1 VWA5A MPV17L ATG4D DIMT1 NOS1 COPS6 CDC14A INCENP SORBS2 MTHFD1L CSTB
ZC2HC1A KLHL35 PMP22 FBXL15 PORCN MIX23 DNAAF5 SCN2B GMPR2 SND1 ENSG00000258064 RAE1 CCL20 LRRC36 ZNF706 TYK2 SEMA3B PDE1C NOL4 TTR ENSG00000173366 SLC22A15 TRPC5 OLFML2A TRPC1
SMPD1 XNDC1N-ZNF705EP-ALG1L9P RGS7 BIN1 NDNF STX1B CPB1 PAK4 SEC61A2 GPR161 TRDMT1 ZNF326 RAPGEF5 PPIH ARRDC4 ZBTB1 CHP1 PRPS1 LRRC42 XXYLT1 MAP7D2 AKAP6 UNC93B1 GLDN PARD3B
TMEM150C SGTA PPIL1 DUT NOMO1 ROBO4 LDLRAD4 ENSG00000173867 TEX10 GRID1 TUBA1A ZFYVE27 TMEM69 B4GALT2 COL1A2 ARFGAP3 HSDL2 ENSG00000285943 ARL4D ZNF786 NSG1 SH3BGRL MTRFR TMEM67 SENP2
PAQR9 EEF1AKMT2 SMAP1 ZDBF2 AADAC CDH23 ASB13 AGGF1 LEPROTL1 CSF3 MACO1 C6orf89 PCDHAC2 GPN1 NDUFAB1 HHAT QTMAN COL4A1 ADAM11 ADGRB2 PEAR1 CPT1C ZNF34 ZNF776 MAFK
WDR70 ZNF862 MYB UQCC1 ST13 HACD3 DPP10 CCDC92 ZSCAN21 FEM1A ORC4 PIGB DMXL2 CNNM2 KLHL5 ZNF594 C2CD4A SNX10 ZNF780B NOMO3 ACSS1 RRAGC FGD1 EIF3D HOXB13
CDK2 ACVR1 DIS3L ZBED1 CENPU PI4KA CEP128 SDR42E1 CENPI NPEPL1 PGAP2 DEPTOR ANO4 KCND2 CC2D1B MBTD1 SOX6 MMUT GFOD2 PYGO1 PPP1R7 PRICKLE1 HPF1 EML2 DACH1
TDRD7 TEF ZNF528 ENSG00000283189 CIZ1 LRRC7 NRAP OLFML2B ZNF66 KRT7 DYNC1LI1 GRIN2A MCUR1 ZDHHC7 SLCO1A2 PTPN9 DPP3 ENSG00000258864 PCDHGB1 SYT13 ABCB6 GPR173 VDAC2 TRNT1 TMEM265
PRPF38A ROR1 OR2L13 POLR2J ASTE1 FLCN NDST2 AP3M2 RASGRP1 WDR73 FRAS1 SPCS2 RYR1 SCG5 SNAI1 APOL1 REXO4 PABPN1 MYEF2 KLHL27 ENSG00000288000 SH3BP5 RNASET2 GRHL1 FBXO16
DDHD2 CORO1B PSMD11 NNAT TOMM34 CDK5RAP3 NCBP3 SLC6A17 PITPNM2 PSMC5 TFEB STXBP2 NRBP2 DENR ENSG00000285547 C11orf96 ERV3-1 CELA3A MDFIC ENSG00000255432 ZFP41 ENSG00000290263 LY75-CD302 CCSER1 ADGRB3
TPM3 C2orf68 MTO1 ANKHD1 PAX3 ABLIM1 GASK1B TPCN1 RIMS2 RIOX1 DCTN2 SUPT6H IGFBPL1 NEDD4 ANKRD1 ARHGAP24 FMO4 AGTPBP1 TADA2A CRACDL ORC5 TRIB2 SEPHS1 ITIH3 TP53RK
ZNF141 RNF19B STIP1 TSC2 FEN1 MRFAP1 P2RY13 PSMD5 SNX21 ZNF304 HS3ST2 GTF3A ZC3H11A TIMCC PHF21A SPRY1 PHF24 TRMT10C ATP6V1B2 RUSC2 RGPD6 MRPS27 DNAH11 AGAP2 SCD5
APMAP PTPRT SPOP GPR135 HNRNPAB ENY2 ATCAY APOBEC3B TTC3 MGAT4C PCYT1B GRAMD1B FRZB TSR2 FTO SCUBE1 NDUFA5 C3orf80 NOLC1 PRR16 TNFRSF1A LAGE3 BCL9 CACUL1 MS4A6A
SCOC FAM47E-STBD1 CD99 HSF2 PGRMC2 METTL6 PCGF2 KCNJ8 PARPBP TLE1 PLXDC1 PIK3C2B PDK2 AFP SHPRH VSIR ZBED3 PLXNA2 PLXNA1 ULK2 SRCIN1 CDC16 SPRED3 ENG MYRF
CENPT CAPN5 TARBP1 BLM TP53INP2 GSTM3 PEG3 ENSG00000264668 PROX1 ENSG00000251537 REXO2 DHX37 EXTL2 CNTLN ARAP1 MYOF CHMP7 SH3BP5L LSM14B TPBGL RSPH3 TUB PARP4 SLC15A2 CYBB
GPX8 ENSG00000284946 TFB1M FOXN2 DLG2 KAT5 BCAT2 CAVIN1 PIP4P2 WT1 ENSG00000282988 LPAR2 DNAJC1 GPR85 ENSG00000259164 CIAPIN1 IFI30 TMEM271 RAB11FIP4 RTKN2 ARHGAP10 RASA3 PCDHGC5 SREBF2 SLC7A7
NONO SESTD1 TMEM60 PRDM15 ZNF512 UBXN10 NEMP2 MSANTD3-TMEFF1 BBS5 APTX ATP1A3 PLA2G12A RRP1B S100B ENSG00000286235 SOX1 DBF4 POLR2H UTS2B TMEM268 ENSG00000288564 AVPR1A ZNF766 NLGN3 ATRN
RELCH MTM1 TGFA CEP135 JMJD4 GALNT6 STMN2 GPSM1 LYSMD1 GPRC5C BCORL1 PNRC1 FOXO3B MED26 EHD1 FARS2 LHX1 AGPAT4 ARK2N DCAF11 C14orf119 TSNAX RANBP9 ACSL5 SRSF10
ARHGAP8 GK SEC22C RXYLT1 BLVRA ZNF440 PCDHA5 MYH10 RNF13 CPED1 REPS2 HTR2A USP35 ENSG00000286001 FADS3 ENSG00000289695 MAN1B1 ITFG2 CSTF3 SPTSSB TMEM263 RASEF TUBB6 GRB10 CSNK2A2
SH3D19 GPR171 XKR8 OPRM1 ESCO1 TMEFF1 SHC4 DCAF13 ASCC1 CUEDC2 ZNF674 KHNYN EXOSC9 SVOP LIX1L HACL1 SEZ6 CAPN3 BRINP2 CTAGE8 RBM14-RBM4 TIE1 INO80B-WBP1 MAFB CWF19L2
APOC2 TAL1 TSPYL5 PSPC1 NR4A3 MCTP1 SAMM50 EVC ZNF699 MOGS KIF20A HSPB3 SDF4 ENSG00000289697 SLC44A1 APLP1 GDAP1L1 CEP295 EIF4ENIF1 PCDH11Y PDE8B AATF SMNDC1 FAM111A LIN7A
CACNA1C ENSG00000261147 NCAM2 ATP2A3 THSD8 USH2A EDNRA CTPS2 SHC3 DRD1 ENSG00000281883 DMTF1 CNTN4 ASRGL1 TIGD3 HNRNPD MAML3 ENSG00000256206 GDF10 ABCG1 ZNF254 PGAM2 HTR7 CNGB1 MYCT1
FKBP2 ATXN2 PRKCA COMMD9 GRIA3 NDUFV1 SAP30L USP45 TEX14 RTL8B SNURF ENSG00000260007 FOXF1 HADHA SORT1 B4GALT4 DHRSX TRIM39-RPP21 ENSG00000267561 VSTM2A DIPK1A ATP13A1 GLIS3 BRIP1 RARG
ENSG00000288698 CDH13 CRYL1 RAB33B TTC6 H2AC8 PMVK FLRT2 ANK2 ZNF879 CHMP6 CEP70 DOCK9 LDB3 MRPS22 ZNF276 ST3GAL6 EPB41L3 PIP5KL1 CD82 ZNF667 GNAL CHRDL1 SMN1 TIPRL
FAM120C B3GAT3 CDC42EP2 LIMK2 DCLK1 CORO6 SEC61G TMCC3 ENSG00000261915 WDR17 KCTD13 PCGF6 ALS2 CADM3 PGR CNTN3 GGT7 ATG12 EIF2AK3 TARS2 TMEM169 COA4 TCTN3 IFRD1 GDPGP1
LPXN LRRC32 GATC GALNT13 ADRA2A UBE2O C1orf198 RARS1 ANP32A ATP8A1 PAK5 AIG1 CD14 EPHX3 RMP24 TJP3 DELE1 RHOBTB2 RALGAPB CACNG4 CABP7 CEP164 CITED1 FUT1 TPTEP2-CSNK1E
GDPD1 SCN4B TRIM9 PCOLCE GRM3 ASPHD1 CNFN UTP14C SEMA6D TRIP4 INVS CH25H PTPRK ARID3B PRKN SLC1A4 RAVER1 MYBL2 LSM5 MLC1 EFHD2 LUC7L ID4 MACROD1 ZNF205
CHL1 ENSG00000257341 PRELP SLC6A11 PLP1 PALMD UTP6 GPHRA PSD RTTN SYCP2 PIP5K1B ICAM1 TMC7 PITX1 DIRAS1 ASTN2 AURKA LMF2 CEP76 TSHZ1 ATP13A4 PRELID3A RFTN2 VWC2L
IFT80 PLCB1 TLX3 BEND5 TTLL7 SLIT1 GTF3C3 NDUFAF4 QRICH1 MAP2K7 MTMR6 STXBP6 GAD1 SLF1 RUSF1 DIXDC1 MFSD1 SCIN SERPINB6 TESPA1 RBP7 ITGA1 RGS4 TRIM63 FLT1
TRHDE INTS4 PCIF1 USP28 ANKMY1 POLK ARHGEF10L ANAPC4 CAPZB FAXC STC1 CLHC1 TBL2 KLHL18 HNRNPH3 SHB DGKI TMEM14C GPM6A UTY PCDHGA11 VPS26B HEATR3 PLCXD3 PPM1K
MCOLN2 ZNF799 CNTNAP2 CAB39 KIAA0319 TENT5D TCF7L2 TRMU MANEAL ZNRF2 RAB39A LONP1 ADGRF1 FGF13 LAMA4 NCDN BORCS7-ASMT LFNG GEMIN8 TTC33 EBAG9 UHRF2 ADAM28 MOBP CAMK2G
CCDC186 YAF2 CBFA2T3 PCDHGC3 FAM107A WNT10B BCKDHB NCOA2 VANGL2 POFUT3 PGM5 SPACA9 KLHL41 FUT8 PCDHGB7 TRNP1 CACNA2D3 MFAP1 SLITRK3 GABRA4 NECTIN2 ZNF256 PLCXD1 RBMS3 ALOX5AP
SHF MEGF10 TBP TADA1 PLOD3 CAMK2B SNAP47 GALNT4 RPL38 TRIM39 SAMSN1 CYFIP2 MMAB WDR62 ABCA6 FGFR1 ENSG00000285253 MYL2 NR3C2 AGAP5 INTS13 ADAM23 UGGT2 CRBN EOMES
NCBP2L PDE1A LRFN1 SERAC1 KANK4 TRPC3 STXBP5L LOXL2 VAV3 ZSCAN30 ABCF1 PLBD2 NEK10 SLFN5 F13A1 DLGAP2 KCNIP4 MTMR12 COPRS FILIP1 HECW2 TENT5B RMND1 HSPD1 ASB2
LRSAM1 DERA ZNF880 INTS7 ACAD8 SLX4IP RAB29 PGM3 ZNF468 PTGFR GNAO1 CCNB1IP1 VPS36 ADGRE2 TIMM17B CEP57L1 DDX60L RPP25 SPATA32 COL5A2 ZC3H7A XRCC1 SOD2 CA10 C1S
NRF1 SLC12A5 ADGRG1 SAFB2 SLC6A6 CFAP92 TOX2 SAP30 ARPC4-TTLL3 CLDN2 UBALD2 POP4 USP20 PNMA8A AGRN PRKRIP1 PPP6R1 GLIPR2 CCNQ DGAT1 P3R3URF-PIK3R3 NEUROD6 ZNF703 SPRN MYRIP

microRNA: hsa-miR-17-5p
